GO term: negative regulation of cell migration
Species: Homo sapiens
Database: Gene Ontology annotations
Description: Any process that stops, prevents, or reduces the frequency, rate or extent of cell migration.
Identifier: GO:0030336
Synonyms: down regulation of cell migration; down-regulation of cell migration; downregulation of cell migration
Parent terms: is a regulation of cell migration; is a negative regulation of cell motility
Regulates: negatively regulates cell migration
Child terms with annotated genes: negative regulation of leukocyte migration (47); negative regulation of endothelial cell migration (101); negative regulation of epithelial cell migration (18); negative regulation of fibroblast migration (10); negative regulation of smooth muscle cell migration (36); negative regulation of neuroblast migration (1); negative regulation of trophoblast cell migration (8); negative regulation of wound healing, spreading of epidermal cells (5); negative regulation of glial cell migration (4); negative regulation of cell chemotaxis to fibroblast growth factor (5); negative regulation of metanephric mesenchymal cell migration (1); negative regulation of neuron migration (6)
Aspect: biological process
Evidence codes: IBA biological aspect of ancestor; IDA direct assay; IEA electronic annotation; IGI genetic interaction; IMP mutant phenotype; ISS sequence or structural similarity; NAS non-traceable author statement; TAS traceable author statement

Genes annotated directly (156):
- ACVRL1: involved in, IMP PMID:12453878
- ADAM15 (ADAM metallopeptidase domain 15): involved in, IMP PMID:22505472
- ADARB1: involved in, IDA PMID:18178553
- ADORA3: involved in, IMP PMID:27886186
- AFDN: involved in, IMP (occurs in epithelial cell) PMID:16882694; IMP PMID:21478912
- ALOX15B: involved in, TAS PMID:11839751
- ARID2: involved in, IDA PMID:26169693
- ARID4A: involved in, NAS PMID:22984288
- ARID4B: involved in, NAS PMID:22984288
- ARPIN: involved in, IMP PMID:24132237
- BMP10: involved in, IDA PMID:17068149
- BRMS1: involved in, NAS PMID:22984288
- BRMS1L: involved in, NAS PMID:22984288
- BST2: involved in, IDA PMID:22065321
- CD74: involved in, IMP (occurs in mesenchymal stem cell) PMID:20198449; IMP (occurs in stem cell) PMID:22952837
- CDH1: involved in, IMP PMID:16882694
- CDH11: involved in, IMP PMID:33811546
- CHRD: involved in, IDA PMID:16449796
- CITED2: involved in, IMP PMID:18054336
- CLDN19: involved in, IMP (occurs in retinal pigment epithelial cell) PMID:27593915
- CLDN3: involved in, IMP (occurs in retinal pigment epithelial cell) PMID:27593915
- CLDN5: involved in, IMP (occurs in retinal blood vessel endothelial cell; occurs in retinal pigment epithelial cell) PMID:25323998; IMP (occurs in brain microvascular endothelial cell) PMID:28961379
- CLIC4: involved in, IDA PMID:12163372
- CX3CL1 (C-X3-C motif chemokine ligand 1): involved in, IDA PMID:25435433
- DACH1: involved in, IDA PMID:20956529
- DAG1: involved in, IMP PMID:19587235
- DLC1: involved in, IMP PMID:17888903; IDA PMID:17932950; IDA PMID:19158340; IEA
- DLG5: involved in, IMP PMID:28169360
- DNAI3: involved in, IMP PMID:32128961
- DPEP1: involved in, IMP PMID:20824289
- DSG3: involved in, IMP PMID:26763450
- DUSP10: involved in, NAS (part of cellular response to toxic substance) PMID:23993976
- DUSP22: involved in, IMP PMID:20018849
- DUSP3: involved in, IMP (part of cellular response to epidermal growth factor stimulus) PMID:28759036
- EMILIN2: involved in, IDA PMID:24374807
- ENG: involved in, IDA PMID:19736306
- EPHA1: involved in, IDA PMID:19118217
- EPHA4: involved in, IMP PMID:22996586; IMP (part of negative regulation of epithelial to mesenchymal transition) PMID:29093007
- EPPK1: involved in, IMP PMID:23398049; IMP PMID:27206504; IEA
- FIGNL2 (fidgetin like 2): involved in, IMP PMID:25756798; IMP PMID:36523161; IEA
- FOXO3: involved in, IMP PMID:19188590
- FUZ: involved in, IMP PMID:21840926
- GSK3B: involved in, IDA PMID:27494834
- GTPBP4: involved in, IDA PMID:17210637
- HDAC1: involved in, NAS PMID:22984288
- HDAC2: involved in, NAS PMID:22984288
- IFITM1: involved in, IMP PMID:20838853
- IGFBP5: involved in, IDA PMID:15700281
- ING1: involved in, NAS PMID:22984288
- ING2: involved in, NAS PMID:22984288
- JAG1 (jagged canonical Notch ligand 1): involved in, IDA PMID:11549580
- KANK1 (KN motif and ankyrin repeat domains 1): involved in, IMP PMID:18458160
- KRT16: involved in, IDA (results in movement of keratinocyte) PMID:20403371
- LDLRAD4: involved in, IMP PMID:24627487
- LIMA1: involved in, IDA PMID:33999101
- LIMCH1: involved in, IMP PMID:28228547
- MAPK15: involved in, IMP PMID:24618899
- MIA3 (MIA SH3 domain ER export factor 3): involved in, IDA PMID:17044017
- MIF: involved in, IMP (occurs in stem cell) PMID:22952837
- MIR1-1: involved in, IMP PMID:25802280
- MIR126: acts upstream of, IDA PMID:23437250 | involved in, IMP PMID:20619534
- MIR128-1 (microRNA 128-1): involved in, IGI with EPHB2 PMID:23835497
- MIR133A1: involved in, IDA PMID:25607810
- MIR133B: involved in, IDA PMID:24714873
- MIR137: involved in, IMP PMID:23275153; IDA PMID:26989074
- MIR138-1: involved in, IDA PMID:20232393; IDA PMID:24171926
- MIR145: acts upstream of, IDA PMID:24384875 | involved in, IDA (occurs in glial cell) PMID:23076445
- MIR149: involved in, IDA PMID:26498692
- MIR185: acts upstream of, IDA PMID:26316588
- MIR204: involved in, IDA PMID:23204229; IDA PMID:28280358
- MIR205: acts upstream of, IMP (occurs in endothelial cell; part of negative regulation of angiogenesis) PMID:23800974 | involved in, IMP (occurs in prostate gland) PMID:23974361
- MIR21: involved in, IDA (occurs in adult endothelial progenitor cell) PMID:20489163
- MIR212: involved in, IMP PMID:26693054
- MIR214: involved in, IDA (occurs in endothelial cell of umbilical vein; negatively regulates angiogenesis) PMID:25656649
- MIR218-1 (microRNA 218-1): involved in, IDA PMID:27057632
- MIR224: involved in, IDA PMID:20023705
- MIR24-1: involved in, IGI with BCAR1 PMID:28337997
- MIR26A1: involved in, IDA PMID:23389848
- MIR29A: involved in, IDA PMID:24091622; IDA PMID:24130168; IDA PMID:24210072; IDA PMID:25171863; 1 more
- MIR29B1: involved in, IDA PMID:24091622; IDA PMID:24130168; IDA PMID:25032858; IDA PMID:25428377; 1 more
- MIR29C: acts upstream of, IDA PMID:23936390; IDA PMID:25605017 | involved in, IDA PMID:24091622; IDA PMID:24130168; IDA PMID:25428377
- MIR30C2: involved in, IDA PMID:25732226
- MIR31: involved in, IMP PMID:22948084
- MIR3173: involved in, IMP PMID:29066351
- MIR320A (microRNA 320a): acts upstream of, IDA (occurs in placental villous trophoblast) PMID:31432141
- MIR335: involved in, TAS PMID:24223803; IDA PMID:28795314
- MIR338: acts upstream of, IDA PMID:26617808 | involved in, IDA PMID:21671467
- MIR449A: involved in, IDA PMID:25487955
- MIR451A: involved in, IDA PMID:20816946
- MIR491: involved in, IDA PMID:21831363
- MIR493: involved in, IDA PMID:22057916
- MIR520D: involved in, IMP PMID:32198053; IDA PMID:24002999
- MIR543: involved in, IDA PMID:24699721
- MIR551A: involved in, IMP PMID:30670568
- MIR588: involved in, IDA PMID:27571908
- MIR885: acts upstream of, IMP (occurs in microvascular endothelial cell; part of negative regulation of angiogenesis) PMID:24882581
- MIR892B: involved in, IDA PMID:27573859
- MIR9-1: involved in, IDA PMID:25809226
- MIR92B: acts upstream of, IDA PMID:26934001
- MIR93: acts upstream of, IMP (occurs in stromal cell of endometrium) PMID:26175939
- MIRLET7G: involved in, IDA PMID:20338660
- MITF (melanocyte inducing transcription factor): involved in, IMP PMID:19188590
- MMRN2: involved in, IDA PMID:22020326
- NAV3: involved in, IMP PMID:25678558
- NF1: acts upstream of or within, IMP PMID:16648142
- NF2: involved in, TAS PMID:17210637
- NGFR: involved in, IMP PMID:27927008
- NKX2-1: involved in, IDA PMID:19293183
- NOG: involved in, IDA PMID:20675382
- OGT: involved in, NAS PMID:22984288
- PIP5KL1: involved in, IMP PMID:19680787
- PLXNB3: involved in, IMP PMID:20696765; IBA; IEA
- PODN: involved in, IDA PMID:15063725
- PTEN: involved in, IMP PMID:17880912; IMP PMID:21573166; IMP PMID:9616126
- PTPRJ: involved in, IDA PMID:16682945; IEA
- PTPRK: involved in, IDA PMID:18276111; IEA
- PTPRT: involved in, IMP PMID:24846175; IEA
- PTPRU: involved in, IDA PMID:12501215; IDA PMID:16574648; IEA
- RAP2C: involved in, ISS; IBA
- RBBP4: involved in, NAS PMID:22984288
- RBBP7: involved in, NAS PMID:22984288
- RECK: involved in, IMP PMID:18591254
- RHOB: involved in, IDA PMID:20460403
- RNF20: involved in, IDA PMID:18832071
- RNF41 (ring finger protein 41): acts upstream of or within, IMP PMID:17145873
- ROBO1: involved in, IMP PMID:26529257
- SAP130 (Sin3A associated protein 130): involved in, NAS PMID:22984288
- SAP30: involved in, NAS PMID:22984288
- SAP30L: involved in, NAS PMID:22984288
- SCAI: involved in, IMP PMID:19350017; IEA
- SERPINB1: involved in, IMP PMID:31879982
- SERPINE1: involved in, IDA PMID:10902815
- SFRP1: involved in, IDA PMID:10980594
- SFRP2: involved in, IEA; ISS PMID:10980594
- SIN3A: involved in, NAS PMID:22984288
- SIN3B: involved in, NAS PMID:22984288
- SINHCAF: involved in, IMP PMID:22984288; NAS PMID:22984288; IBA
- SLIT2: involved in, IMP PMID:18566128; IDA PMID:19005219
- SLURP1: involved in, IDA PMID:25168896
- SMAD7: involved in, TAS PMID:19018011
- STC1: acts upstream of positive effect, IDA (results in movement of macrophage; results in movement of T cell) PMID:17032941
- STK24: involved in, IMP PMID:17046825; IMP PMID:27807006; IBA
- STK26: involved in, IMP PMID:27807006; IBA
- SUDS3: involved in, NAS PMID:22984288
- SULF1: involved in, IMP PMID:21266348
- TBX5: involved in, IDA PMID:15138308
- TCAF1 (TRPM8 channel associated factor 1): involved in, IDA PMID:25559186
- TET1: involved in, NAS PMID:22984288
- TGFBR1: acts upstream of, IMP (occurs in trophoblast cell) PMID:23424236
- TGFBR3: involved in, IDA (occurs in epithelial cell) PMID:29130787
- TMEFF2: acts upstream of or within, IDA PMID:24632071
- TMEM196: involved in, IDA PMID:26056045; IDA PMID:36355209
- TMIGD3: involved in, IMP PMID:27886186
- TPM1: involved in, ISS PMID:15897890
- VCL (vinculin): involved in, TAS PMID:15494027
- ZMYND8: involved in, IMP PMID:27477906

Genes annotated directly: involved in, IEA (8):
STARD13 IL24 ITGB1BP1 SRF PTPRM KLF4 WNT4 MIIP

Genes annotated directly: involved in, IBA (8):
RAP2A, SRGAP2B, SRGAP2C, SRGAP2, RAP2B, SRGAP1, ARHGAP4, SRGAP3

Genes annotated directly: involved in, ISS (7):
- DRD2 (dopamine receptor D2)
- KRT6A (keratin 6A)
- KRT6B (keratin 6B)
- MAGI2 (membrane associated guanylate kinase, WW and PDZ domain containing 2)
- NEDD9 (neural precursor cell expressed, developmentally down-regulated 9)
- SHH (sonic hedgehog signaling molecule)
- THY1 (Thy-1 cell surface antigen)

Genes annotated directly: involved in, ISS; IEA (5):
- ADIPOQ (adiponectin, C1Q and collagen domain containing)
- CYP1B1 (cytochrome P450 family 1 subfamily B member 1)
- DPYSL3 (dihydropyrimidinase like 3)
- MCTP1 (multiple C2 and transmembrane domain containing 1)
- TP53INP1 (tumor protein p53 inducible nuclear protein 1)

Complexes and other annotated entities (7):
- SIN3B histone deacetylase complex: involved in, NAS PMID:22984288
- SIN3A histone deacetylase complex, ES cell-specific variant: involved in, NAS PMID:22984288
- Multimerin-2 complex: involved in, IDA PMID:22020326
- SIN3A histone deacetylase complex: involved in, NAS PMID:22984288
- hsa-miR-224-5p: involved in, IDA PMID:27323393
- EMILIN1 (elastin microfibril interfacer 1)
- hsa-miR-23b-3p: involved in, IMP (occurs in prostate gland) PMID:23074286

Further genes annotated to more specific terms (179):
SLAMF8, MIR140, MIR329-1, MIR129-1, ADIPOR1, MIR146A, MIR152, MIR640, FGF2, MEF2C, PDCD10, IGFBP3, ACVR1C, NFE2L2, PTPN1, PPARG, CORO1B, PLCB1, MACIR, JUP, PRKG1, MIRLET7B, ATP2B4, MYOCD, IL33,
MECP2, GREM1, MIR34A, DLL4, SVBP, LRP1, AIF1, MIR379, MIR15B, MIR1298, DCN, MARVELD3, MIR497, DAB2IP, MIR492, AGTR2, EMILIN1, HMGB1, KLRK1, CXCL13, COL3A1, HOXA7, MIR101-1, MAP2K5, MIR362,
IDH2, CALR, NR2F2, MEOX2, IL4, SP100, DUSP1, DPP4, CARD10, CERS2, ATP1B2, TNN, CCL28, SERPINF1, BMP5, MIR2355, IL27RA, MIR495, RIPOR2, MIR193A, TIMP1, MIR503, GJA1, MIR200B, MIR19A,
MIR638, RIN3, AKT1, CCL21, RGCC, ADTRP, NOTCH1, NODAL, TRIB1, SYNJ2BP, CXCL12, PTPRG, MIR221, MIR665, CLASP1, APOD, CD200, SPRED1, TACSTD2, MIR505, MIR20A, BCR, TBXA2R, HMGB1P1, HYAL2,
MIR92A1, CD69, PFN2, THBS1, BMPR1A, CD300A, MIR483, RAC1, TNF, MIR19B1, PATZ1, CCL25, MIR132, MIR196A1, GDF15, MIR494, MIR130A, GADD45A, GDF2, CYGB, MIR200C, PTPRR, PPARD, NEXMIF, MIR223,
APOE, HMOX1, ABCC8, MIRLET7A1, CD200R1, PTPN23, MIR22, ANGPT2, RHOA, APOH, MIR16-1, MIR199A1, CORO1C, HRG, ANGPT4, ADGRB1, HAS1, ADGRG1, EVL, CCL2, C5AR2, LRCH1, MCC, MIR410, NBL1,
MIR10A, PADI2, CLASP2, HDAC5, CSNK2B, BMP4, MIR15A, TGFB1, ARHGDIB, PTGER4, C5, WASL, PHLDB2, MIR206, ADAMTS9, MIR361, MIR424, STAP1, MIR182, CCN3, GSTP1, TNFAIP6, DDT, DNAJA4, GCSAM,
VASH1, CD63, NDRG4, KRIT1
